# cis assembly of pre-catalytic spliceosome

Organism: Homo sapiens
Source: miEAA, miRPathDB GO Biological process mature

microRNAs (1):
hsa-miR-149-5p
